Organism: Homo sapiens
Source: Harmonizome dataset CCLE Cell Line Gene Mutation Profiles
Set type: cell line
Association: gene-cell line associations by mutation of gene in cell line
Measurement: gene mutation by hybrid capture sequencing

Genes (76):
- NEK3 (NIMA related kinase 3)
- NCAM1 (neural cell adhesion molecule 1)
- BIRC2 (baculoviral IAP repeat containing 2)
- FLT1 (fms related receptor tyrosine kinase 1)
- MMP20 (matrix metallopeptidase 20)
- MARK3 (microtubule affinity regulating kinase 3)
- ASPH (aspartate beta-hydroxylase)
- PRKDC (protein kinase, DNA-activated, catalytic subunit)
- ATR (ATR checkpoint kinase)
- MAP3K14 (mitogen-activated protein kinase kinase kinase 14)
- CDX2 (caudal type homeobox 2)
- BRCA2 (BRCA2 DNA repair associated)
- FOXP1 (forkhead box P1)
- SLCO4A1 (solute carrier organic anion transporter family member 4A1)
- ELF4 (E74 like ETS transcription factor 4)
- MAML3 (mastermind like transcriptional coactivator 3)
- CLTCL1 (clathrin heavy chain like 1)
- RECQL4 (RecQ like helicase 4)
- KAT6A (lysine acetyltransferase 6A)
- NPR1 (natriuretic peptide receptor 1)
- BRSK2 (BR serine/threonine kinase 2)
- RELA (RELA proto-oncogene, NF-kB subunit)
- LRRK2 (leucine rich repeat kinase 2)
- FHIT (fragile histidine triad diadenosine triphosphatase)
- KMT2A (lysine methyltransferase 2A)
- TP53 (tumor protein p53)
- EGF (epidermal growth factor)
- PRKCA (protein kinase C alpha)
- NUP214 (nucleoporin 214)
- DYRK1A (dual specificity tyrosine phosphorylation regulated kinase 1A)
- ATM (ATM serine/threonine kinase)
- CILK1 (ciliogenesis associated kinase 1)
- CACNB2 (calcium voltage-gated channel auxiliary subunit beta 2)
- DRD2 (dopamine receptor D2)
- MYLK (myosin light chain kinase)
- MYO3A (myosin IIIA)
- BMPR2 (bone morphogenetic protein receptor type 2)
- GNAS (GNAS complex locus)
- CTBP2 (C-terminal binding protein 2)
- MAP3K1 (mitogen-activated protein kinase kinase kinase 1)
- MAPK11 (mitogen-activated protein kinase 11)
- EIF2AK4 (eukaryotic translation initiation factor 2 alpha kinase 4)
- ECM1 (extracellular matrix protein 1)
- TG (thyroglobulin)
- CDK11B (cyclin dependent kinase 11B)
- ROBO2 (roundabout guidance receptor 2)
- CHRNA5 (cholinergic receptor nicotinic alpha 5 subunit)
- NOTCH1 (notch receptor 1)
- PAX3 (paired box 3)
- NTRK3 (neurotrophic receptor tyrosine kinase 3)
- ERCC5 (ERCC excision repair 5, endonuclease)
- GRIA3 (glutamate ionotropic receptor AMPA type subunit 3)
- TRPS1 (transcriptional repressor GATA binding 1)
- CNTRL (centriolin)
- FRK (fyn related Src family tyrosine kinase)
- VEGFC (vascular endothelial growth factor C)
- ALPK2 (alpha kinase 2)
- PCM1 (pericentriolar material 1)
- HGF (hepatocyte growth factor)
- FZD1 (frizzled class receptor 1)
- STK31 (serine/threonine kinase 31)
- EPHB4 (EPH receptor B4)
- TTN (titin)
- ADAM28 (ADAM metallopeptidase domain 28)
- CEP43 (centrosomal protein 43)
- AKAP9 (A-kinase anchoring protein 9)
- LATS2 (large tumor suppressor kinase 2)
- AURKC (aurora kinase C)
- TAF1L (TATA-box binding protein associated factor 1 like)
- NFKBIA (NFKB inhibitor alpha)
- FLI1 (Fli-1 proto-oncogene, ETS transcription factor)
- MTCL1 (microtubule crosslinking factor 1)
- NR1H2 (nuclear receptor subfamily 1 group H member 2)
- PDGFRA (platelet derived growth factor receptor alpha)
- CDC73 (cell division cycle 73)
- AKAP12 (A-kinase anchoring protein 12)

Gene set: KURAMOCHI
